Organism: Canis lupus familiaris
Source: Gene Ontology annotations
Aspect: cellular component
Evidence codes: IBA biological aspect of ancestor; IEA electronic annotation; ISS sequence or structural similarity

Genes annotated directly (11):
- LMNB1 (lamin B1): colocalizes with, IEA | located in, IEA
- DES (desmin): located in, IEA; ISS
- MTOR (mechanistic target of rapamycin kinase): part of, IEA
- NUP42 (nucleoporin 42): colocalizes with, IBA; IEA
- GLE1 (GLE1 RNA export mediator): part of, IEA
- MAD1L1 (mitotic arrest deficient 1 like 1): colocalizes with, IEA | is active in, IBA | located in, IEA
- ATR (ATR serine/threonine kinase): is active in, IEA | located in, IEA
- DNASE1 (deoxyribonuclease 1): located in, ISS; IEA
- OTULINL (OTU deubiquitinase with linear linkage specificity like): colocalizes with, IEA
- RAN (RAN, member RAS oncogene family): located in, ISS; IEA
- LEMD2: colocalizes with, IEA | is active in, IBA

Genes annotated directly: located in, IEA (86):
A0A8I3P772, A0A8I3P9Q7, A0A8I3PVH6, ABCF1, AGPAT3, AGPAT5, AKAP6, ALOX5AP, ATRAID, BANF1, BNIP1, C12orf43, CALR, CALR3, CDK2, CENPF, CHMP2A, CLGN, CTDNEP1, DCTN1, DHRS2, DST, EMD, FAF1, FANCL,
GMCL1, GPER1, GPX4, IST1, KPNB1, LBR, LMNA, LMNB2, LOC119867035, LRRC59, MNS1, MTA1, MTMR6, MYZAP, NAPEPLD, NPC1, NRM, NUP107, NUP133, NUP153, NUP155, NUP188, NUP205, NUP214, NUP35,
NUP37, NUP50, NUP54, NUP58, NUP62, NUP85, NUP98, OIT3, PARP1, PRKCZ, RAB40B, RAC2, RBM15B, RNF180, RNF43, RTN4, SHISA5, SIGMAR1, SLC67A1, SYNE1, SYNE2, SYNE3, SYNE4, TERB1, TERB2,
TMEM170A, TMEM33, TMEM43, TMPO, TNKS2, TOR2A, TPR, UBXN4, VRK2, WDFY3, ZMPSTE24

Genes annotated directly: is active in, IBA | located in, IEA (28):
A0A8I3MHY8, ALOX5, BNIP3, BNIP3L, CHMP7, CSE1L, IPO11, IPO7, IPO8, IPO9, LEMD3, LMNTD1, LTC4S, MGST2, MGST3, NEMP1, NEMP2, PARP16, PLPP7, SPAG4, SUN1, SUN2, SUN3, SUN5, TNPO3,
TOR1A, TOR1B, TOR3A

Genes annotated directly: is active in, IBA (7):
CHMP5, CHMP4C, IPO13, CHMP4A, CHMP4B, PARP6, LOC119879445

Further genes annotated to more specific terms (162):
UNC50, DPY19L1, ADRA1B, TOR1AIP1, GNAQ, RIF1, DPY19L2, DHCR7, MAD2L1BP, NOC4L, CEPT1, NXT2, NUP210, ERBIN, CASK, CCND1, SMOX, RANBP1, PSEN1, SNUPN, NUP88, A0A8I3MPJ5, MACO1, XPO7, FAM111B,
PTGDS, TMEM120A, DMPK, ZBED1, MCM3AP, SEC13, HMGA1, CUEDC2, CDK4, PLD6, CCND2, PLPP6, SUMO1, TMEM201, NUP93, RNF13, CASC3, A0A8I3NWL4, PARP11, PHF20, NDC1, SPAST, AMBP, RNF6, BRIP1,
OSBPL3, TMC6, BCL2, CLMN, TMEM147, TMC8, GCHFR, BOK, NRADD, WTAP, LOC119870527, DTL, MYOF, GTF3C3, AQP1, CDK6, SLC30A1, RETSAT, OSBPL8, DISP3, KLHDC2, HABP4, CERS2, DHX37, OSBPL7,
NUP210L, PHF11, IL15RA, CD2AP, CNEP1R1, POM121C, DNAJC1, TMEM38A, DUSP2, TBC1D20, LOC106557472, SORL1, LMNTD2, TMEM168, RBMX2, SLC75A1, SIRT1, PAFAH1B1, TNRC18, CHMP1A, SPATA46, PAK5, SENP2, TMEM120B, RANBP17,
RBM15, MYORG, KASH5, PRICKLE1, CHMP2B, DTX2, NUDT1, CETN3, TET1, HUWE1, TRIM27, PLCB1, ZC3HC1, TMEM53, TMEM18, CPTP, TMEM97, SORT1, HLCS, CCAR1, PCNA, LOC119867725, LOC100688271, PTGES, NUP160,
ANXA4, LOC609753, NLRP6, CLK1, DPY19L3, NUP43, SETBP1, ZNF383, TMX4, ENY2, INPP4A, ERN1, SUV39H1, A0A8I3NY67, TM7SF2, ADRA1A, OSBPL6, RANBP2, DNAJB12, ATP1B4, BCHE, NUTF2, TAF3, CANX, PLRG1,
XPOT, PCID2, DPY19L4, EGFR, NUP62CL, MINDY3, GHRHR, CHMP3, XPO4, IPO5, AAAS, SLC22A3

GO term: nuclear envelope
The double lipid bilayer that encloses the nucleus, separating its contents from the cytoplasm. It consists of an inner and outer nuclear membrane, with an intermembrane space (20-40 nm wide, also called the perinuclear space) between them. The envelope is supported by the nuclear lamina and contains nuclear pore complexes, which regulate molecular transport.
Identifier: GO:0005635
Parent terms: is a organelle envelope; part of nucleus; part of endomembrane system
Child terms with annotated genes: nuclear envelope lumen (7); nuclear pore (57); nuclear lamina (10); nuclear membrane (172); microtubule organizing center attachment site (11); nuclear membrane protein complex (11)
